decreased granulocyte number
Mus musculus (genes given as human orthologs), Harmonizome dataset MPO Gene-Phenotype Associations

Link: http://www.informatics.jax.org/searches/Phat.cgi?id=MP:0000334
Set type: phenotype
Association: gene-phenotype associations from phenotyping studies of knockout mice
Measurement: association by various assays depending on phenotype

Genes (140):
- ACVR2A (activin A receptor type 2A)
- ARHGAP15 (Rho GTPase activating protein 15)
- ARHGEF5 (Rho guanine nucleotide exchange factor 5)
- ARID4A (AT-rich interaction domain 4A)
- ASXL1 (ASXL transcriptional regulator 1)
- ATP6V0A1 (ATPase H+ transporting V0 subunit a1)
- BAG3 (BAG cochaperone 3)
- BCL6B (BCL6B transcription repressor)
- BHLHE41 (basic helix-loop-helix family member e41)
- BMAL1 (basic helix-loop-helix ARNT like 1)
- BTK (Bruton tyrosine kinase)
- C3 (complement C3)
- C3AR1 (complement C3a receptor 1)
- CCL11 (C-C motif chemokine ligand 11)
- CCL3L3 (C-C motif chemokine ligand 3 like 3)
- CCR1 (C-C motif chemokine receptor 1)
- CCR2 (C-C motif chemokine receptor 2)
- CCR3 (C-C motif chemokine receptor 3)
- CCR4 (C-C motif chemokine receptor 4)
- CD101 (CD101 molecule)
- CD19 (CD19 molecule)
- CD34 (CD34 molecule)
- CD40 (CD40 molecule)
- CD44 (CD44 molecule (IN blood group))
- CD47 (CD47 molecule)
- CEBPA (CCAAT enhancer binding protein alpha)
- CEBPE (CCAAT enhancer binding protein epsilon)
- CERK (ceramide kinase)
- CHRNA7 (cholinergic receptor nicotinic alpha 7 subunit)
- CLEC4E (C-type lectin domain family 4 member E)
- CNN2 (calponin 2)
- CPA3 (carboxypeptidase A3)
- CR2 (complement C3d receptor 2)
- CSF2RB (colony stimulating factor 2 receptor subunit beta)
- CSF3 (colony stimulating factor 3)
- CSF3R (colony stimulating factor 3 receptor)
- CXCL6 (C-X-C motif chemokine ligand 6)
- E2F4 (E2F transcription factor 4)
- EP300 (EP300 lysine acetyltransferase)
- F3 (coagulation factor III, tissue factor)
- FAS (Fas cell surface death receptor)
- FASLG (Fas ligand)
- FASTK (Fas activated serine/threonine kinase)
- FCER1A (Fc epsilon receptor Ia)
- FHIT (fragile histidine triad diadenosine triphosphatase)
- G6PC3 (glucose-6-phosphatase catalytic subunit 3)
- GAB2 (GRB2 associated binding protein 2)
- GADD45A (growth arrest and DNA damage inducible alpha)
- GALC (galactosylceramidase)
- GALNT1 (polypeptide N-acetylgalactosaminyltransferase 1)
- GATA1 (GATA binding protein 1)
- GFI1 (growth factor independent 1 transcriptional repressor)
- GNAI2 (G protein subunit alpha i2)
- GNMT (glycine N-methyltransferase)
- GPC2 (glypican 2)
- GSX1 (GS homeobox 1)
- HAX1 (HCLS1 associated protein X-1)
- HDC (histidine decarboxylase)
- HMGN5 (high mobility group nucleosome binding domain 5)
- IFITM1 (interferon induced transmembrane protein 1)
- IFNB1 (interferon beta 1)
- IKZF1 (IKAROS family zinc finger 1)
- IL13 (interleukin 13)
- IL17A (interleukin 17A)
- IL17RA (interleukin 17 receptor A)
- IL17RB (interleukin 17 receptor B)
- IL1R1 (interleukin 1 receptor type 1)
- IL21R (interleukin 21 receptor)
- IL22 (interleukin 22)
- IL23A (interleukin 23 subunit alpha)
- IL25 (interleukin 25)
- IL33 (interleukin 33)
- IL33R (interleukin 33 receptor)
- IL36R (interleukin 36 receptor)
- IL4 (interleukin 4)
- IL5 (interleukin 5)
- ITGAL (integrin subunit alpha L)
- ITGAM (integrin subunit alpha M)
- ITGB7 (integrin subunit beta 7)
- KERA (keratocan)
- KISS1R (KISS1 receptor)
- KIT (KIT proto-oncogene, receptor tyrosine kinase)
- KITLG (KIT ligand)
- LGALS3 (galectin 3)
- LMO2 (LIM domain only 2)
- LTB4R (leukotriene B4 receptor)
- LTBR (lymphotoxin beta receptor)
- LUM (lumican)
- MAP3K14 (mitogen-activated protein kinase kinase kinase 14)
- MDM2 (MDM2 proto-oncogene)
- MFAP5 (microfibril associated protein 5)
- MGAT4B (alpha-1,3-mannosyl-glycoprotein 4-beta-N-acetylglucosaminyltransferase B)
- MIF (macrophage migration inhibitory factor)
- MITF (melanocyte inducing transcription factor)
- MSI2 (musashi RNA binding protein 2)
- MTHFD1 (methylenetetrahydrofolate dehydrogenase, cyclohydrolase and formyltetrahydrofolate synthetase 1)
- MTOR (mechanistic target of rapamycin kinase)
- MYB (MYB proto-oncogene, transcription factor)
- MYD88 (MYD88 innate immune signal transduction adaptor)
- NAMPT (nicotinamide phosphoribosyltransferase)
- NDST2 (N-deacetylase and N-sulfotransferase 2)
- NFATC2IP (nuclear factor of activated T cells 2 interacting protein)
- NLRP12 (NLR family pyrin domain containing 12)
- NOS2 (nitric oxide synthase 2)
- OTUB2 (OTU deubiquitinase, ubiquitin aldehyde binding 2)
- PIK3CG (phosphatidylinositol-4,5-bisphosphate 3-kinase catalytic subunit gamma)
- PLA2G10 (phospholipase A2 group X)
- PLEKHG1 (pleckstrin homology and RhoGEF domain containing G1)
- PLSCR1 (phospholipid scramblase 1)
- PML (PML nuclear body scaffold)
- PRF1 (perforin 1)
- PRKCD (protein kinase C delta)
- PRKDC (protein kinase, DNA-activated, catalytic subunit)
- PTRH2 (peptidyl-tRNA hydrolase 2)
- RAB27A (RAB27A, member RAS oncogene family)
- RAC2 (Rac family small GTPase 2)
- RAG1 (recombination activating 1)
- RIOX2 (ribosomal oxygenase 2)
- SAMD9L (sterile alpha motif domain containing 9 like)
- SELE (selectin E)
- SELP (selectin P)
- SERPINB1 (serpin family B member 1)
- SERPINB2 (serpin family B member 2)
- SFRP1 (secreted frizzled related protein 1)
- SGPL1 (sphingosine-1-phosphate lyase 1)
- SIN3B (SIN3 transcription regulator family member B)
- SLC37A4 (solute carrier family 37 member 4)
- SOCS1 (suppressor of cytokine signaling 1)
- SPI1 (Spi-1 proto-oncogene)
- SRGN (serglycin)
- STAT5A (signal transducer and activator of transcription 5A)
- STX11 (syntaxin 11)
- TBK1 (TANK binding kinase 1)
- TET1 (tet methylcytosine dioxygenase 1)
- TLR5 (toll like receptor 5)
- TP53 (tumor protein p53)
- TREM1 (triggering receptor expressed on myeloid cells 1)
- TRIB1 (tribbles pseudokinase 1)
- ZEB1 (zinc finger E-box binding homeobox 1)
- ZFP36L2 (ZFP36 like 2 zinc finger CCCH-type)
